Organism: Homo sapiens
Source: Harmonizome dataset CCLE Cell Line Gene Expression Profiles
Set type: cell line
Association: gene-cell line associations by differential expression of gene across cell lines
Measurement: gene expression by microarray

High expression (621):
CFAP299, IL4, TTLL11, ZPBP2, FBP2, HAVCR2, MMAA, CAMK4, USP34, RPIA, SNX29, PALM2AKAP2, ADORA3, CNR2, LINC00525, UCMA, IL21R, CD8A, KLRA1P, CHRNB3, IKZF3, BCL2L11, NF1, HSDL1, MDH1,
SPAST, KIF3A, ORC2, SLC15A3, MOB3C, KIF26B, REL, VPS13B, LOC339803, SHLD1, CECR2, UBTD2, SEC24A, SLC25A19, CPA6, CCDC117, PTPRJ, NDUFC1, ANKRD36BP2, GOT2, WNT3, HYCC2, CLINT1, NIPA1, PPP2CA,
SLC23A2, ERICH1, AHSA2P, GRHPR, EEF2K, YTHDC2, RAPGEF1, SAR1B, CCDC8, PAPOLG, ZNF281, IKBKE, GNB4, PRKCA, ITSN2, JADE2, CIITA, HDIP1, SLC39A11, DCTPP1, LINC02901, NCOA2, PHTF2, NLRP11, PRDM15,
ENTREP2, IGHE, GLRA3, CCL17, TRIM42, MS4A12, TAAR9, PTPN1, ZNF341, SLC29A1, PREB, IGHV3-73, MGARP, ZC3H7A, FAM167A-AS1, B4GALT1, FAM81A, FBP1, SERPINB9, MRPS27, TNRC6A, CD83, SYK, LHFPL2, PEX13,
GM2A, MBTPS1, ZNF626, CYB561A3, FRK, RAB30, ZC3H12D, SMARCC1, RSPH6A, NCOA3, SSTR2, COX8C, SCN4A, LOC100129617, CCDC110, CCR10, DOCK10, XRCC4, NSMCE3, ANKRD44, SMPD3, LRRC37A3, CBL, ATP11C, GGA2,
SLC9A5, PUS10, UGP2, MRPL35, ABLIM1, MOGAT2, EPHB1, IRF8, GRB2, OOEP, ATP12A, LOC148709, MIER3, C19orf44, ZNF597, BATF, RECQL5, DNAJA2, TEDDM1, CAMLG, HSF5, ARHGAP25, LINC00174, CD79B, IGHV3-7,
GUCA1A, LINC00528, RRN3P2, ZNF775, SWAP70, XTBD1, LINC00862, DCAF17, ZFP62, BTF3P11, SLC30A4, LSM10, EARS2, HLA-DRA, PTTG2, HLA-DPA1, SEPHS2, EPS15, N4BP2, HLA-DRB1, GINS3, CPEB4, SLC10A3, ERCC4, PASK,
SNHG4, NLRP7, ACACB, SPOCK3, STIM2, KANK1, BCL2A1, CD52, DHTKD1, RBM17, MRTFA, RTN4IP1, SNAP23, RRN3, WEE1, IL17RB, LOC400958, KANSL1, ILRUN, CBFA2T3, KRABD5, UTY, HLA-DQB1, CD8B, CD27,
SANBR, PPARGC1B, RAD50, PSME3IP1, LYSMD2, RAPGEF6, ZFY-AS1, SEC61B, CXCR5, ACTR8, VPS13A, GPLD1, CTXN3, POLR3E, ADTRP, AQP8, CNOT1, CLEC16A, HLA-DMA, HLA-DMB, VPS54, ZNF101, CIAPIN1, FOLR2, G3BP1,
BEND4, IGHV3-23, HLA-DOA, HS2ST1, COBLL1, PALB2, SLC25A46, BID, IKZF1, ALDH5A1, SLC25A33, HDAC1, PPP2R5C, LTB, CYB5R2, SLC68A1, QRICH2, LOC338963, COX4I1, NSD1, GGA3, TRAPPC13, RYR2, PDE9A, WHRN,
ACSF3, CSK, HTR2B, ST3GAL2, CSMD1, UBR5, TEX55, CYTH1, NUBP1, PLCG2, CUL3, CACNA1D, RELB, IGKV1D-8, IL10RA, GNA12, LARP1, OR1I1, SLC2A5, RBM27, TMEM60, CHD9, DNAI3, LIMD2, PRDM10,
ZNF346, NCOA1, MFAP1, PGGT1B, SERTAD2, ZNF563, MED7, C1orf220, ADAM19, SLC7A6, MTREX, CBFB, EPS15L1, ATPAF1, LOC100507201, ST20-AS1, AFMID, MS4A1, TMEM161B, KLRC4, TEX9, LDHC, PPP4C, PELI1, THUMPD1,
HLA-DQB2, IGHV1-69, HLA-DQA1, UBXN11, TNFRSF17, HTT, TMEM225, TCL1B, IGHV3-72, KIF2A, CDC42SE2, HLA-DPB1, BLOC1S6, DENND1A, LSM11, CAMSAP1, LOC100507006, IL2RA, CD86, TUBB4A, SMG1, SLAMF6, DNAH7, MKS1, HDAC7,
RETREG3, CEP20, LOC100506083, GNA13, RHOH, PKHD1, DAB2IP, DENND5B, CAAP1, MRNIP, PAK6-AS1, DNAAF1, GFRA3, GPR82, TBC1D32, ARF2P, SRP19, DUSP21, ZCCHC10, BCL6, CEP120, RALGPS2, INPP5J, SEPTIN8, TRIM52,
AZIN1, IGKC, BRCA1, IL10, UIMC1, NT5DC1, CERS4, SLK, SEPTIN1, USP44, CST13P, NPHS1, CREM, DIPK1A, BCL7A, EHMT1, ATF7IP2, STXBP6, SS18, MYH11, SIK3, SYTL3, TAF4B, ERICH5, U2SURP,
RNFT2, UGT2B17, KREMEN2, SLC38A9, UQCRC2, GPATCH8, SLC71A2, BMP3, TSPAN33, UTP15, AP1G1, FCHSD2, OSBPL10, NLRP2, CX3CL1, TRAV27, PPP1R16B, MEPE, NDC1, ZBED1, NAPSB, WDR36, CHDH, FCRL3, RB1,
UTP3, POU2AF1, MCOLN2, FLJ30679, MAP3K20-AS1, S1PR2, LOC285847, GPCPD1, STK4, CANX, KDM5D, CDK14, SRCAP, CD74, CYP7A1, LCT, CELF1, POU5F1P3, TGIF2, MED23, PITPNC1, ZNF764, ELL3, TAS1R1, LYN,
ARFGEF1, METAP2, MYO1D, DHX38, LOC100507599, STX11, CA6, GH1, SPATA45, AGGF1, PTPRCAP, RGS9, PDSS2, DEPTOR, AFF3, GFOD2, E2F5, ARID4B, TRPM4, GSPT1, SOWAHA, EZR, GPR183, SNRNP25, ZFP90,
MRS2, CAPN11, VCPIP1, MMD, RHOF, ZNF710, PHAX, SASS6, SLC25A17, TAS2R16, TCF4, SLC9A7, TRIM65, ZBTB2, TSHZ2, AKAP13, SEC14L5, BEND3, TRA2A, WDR41, NFATC2IP, C8orf44, TSLIG1, SFXN1, ABCC1,
MYL2, BMP7, PHYHD1, MDN1, ZNF852, MGAT3, ABHD3, UPF2, LOC100130964, BLTP3A, LRCH3, MAP4, SOBP, IDH3A, ZRANB3, ZNF267, PPP6C, PTPRT, RMND5A, VTI1A, PRKDC, CTPS2, DENND4A, CD37, CHST10,
LOC339166, GEMIN5, ALG2, BICD1, DCK, MUCL3, LOC100507616, ADAMTS6, DDIAS, ZFY, COL8A2, FAM53B, ELL, RFWD3, LOC100506258, SH2B1, BDKRB2, PPP2R3B, FNBP1, SLC60A2, CCDC43, SSX1, CCL22, ACADM, NT5C1B,
AICDA, MNMIP1, USP9Y, ST6GAL1, ZNF589, EPB41L4B, ITGAL, NAA15, TRAF1, POU2F2, SORL1, DCAF7, LOC100507156, THG1L, ARMC1, WNT7B, ZNF296, TAGAP, GCSAM, ZNF619, PRSS21, PTDSS1, NUDT21, CARD11, CYFIP2,
PPP1R9B, LOC100289092, JCHAIN, ARID5B, NRBF2, WIPI2, TCERG1, CFAP263, SREK1IP1, U2AF1L4, ESR2, LONRF3, NDE1, SIGLEC10, NLGN4Y, SUZ12, ZSCAN32, GTF3C1, CHCHD3, MCM4, MARS2, SH3TC1, RBL2, CD247, MZB1,
ATAD5, TLK1, TANK, RFTN1, RESF1, UMODL1, BIRC3, NMBR, MRPS31, RSBN1L, ADAM17, NUDT17, GATM, RUBCNL, UBE2G1, MSH3, IL6R, LMBRD2, UFL1, MCCC2, MYADML2, STAG3, ANKRD26, IGSF22, SOX5,
CIDEA, NXPE3, RPS6KB1, TUBGCP5, STK10, ACOX3, EHD1, CTSS, CCDC69, ST20, RASGRP3, ACTR2, GABPA, SYPL1, ZNF207, SIPA1L3, GALR2, CRYAA, GOSR2, SNHG3, RNF40

Low expression (135):
- ARHGAP21 (Rho GTPase activating protein 21)
- DEXI (Dexi homolog)
- TIGD5 (tigger transposable element derived 5)
- TRIM51 (tripartite motif-containing 51)
- EIF4EBP1 (eukaryotic translation initiation factor 4E binding protein 1)
- RTN4 (reticulon 4)
- SNX31 (sorting nexin 31)
- ADAM9 (ADAM metallopeptidase domain 9)
- SH3GL1 (SH3 domain containing GRB2 like 1, endophilin A2)
- CDK16 (cyclin dependent kinase 16)
- JUND (JunD proto-oncogene, AP-1 transcription factor subunit)
- OPN3 (opsin 3)
- PCDHB11 (protocadherin beta 11)
- SLC2A4RG (SLC2A4 regulator)
- ARL2 (ARF like GTPase 2)
- UXS1 (UDP-glucuronate decarboxylase 1)
- ACADVL (acyl-CoA dehydrogenase very long chain)
- SMIM14 (small integral membrane protein 14)
- IFT140 (intraflagellar transport 140)
- CHML (CHM like Rab escort protein)
- HMCES (5-hydroxymethylcytosine binding, ES cell specific)
- PDE8A (phosphodiesterase 8A)
- CORO1C (coronin 1C)
- DDAH2 (DDAH family member 2, ADMA-independent)
- LRRFIP1 (LRR binding FLII interacting protein 1)
- USP40 (ubiquitin specific peptidase 40)
- DCTN6 (dynactin subunit 6)
- FNTA (farnesyltransferase, CAAX box, subunit alpha)
- RNF24 (ring finger protein 24)
- RAB9A (RAB9A, member RAS oncogene family)
- PPP2CB (protein phosphatase 2 catalytic subunit beta)
- PTPN23 (protein tyrosine phosphatase non-receptor type 23)
- CDKN1B (cyclin dependent kinase inhibitor 1B)
- IER2 (immediate early response 2)
- SOCS5 (suppressor of cytokine signaling 5)
- SAA3P (serum amyloid A3, pseudogene)
- TMEM187 (transmembrane protein 187)
- H1-10 (H1.10 linker histone)
- DVL1 (dishevelled segment polarity protein 1)
- GABARAP (GABA type A receptor-associated protein)
- VPS26B (VPS26 retromer complex component B)
- DLGAP4 (DLG associated protein 4)
- PTTG1IP (PTTG1 interacting protein)
- PEMT (phosphatidylethanolamine N-methyltransferase)
- DRC12 (dynein regulatory complex subunit 12 homolog)
- PSAP (prosaposin)
- MED19 (mediator complex subunit 19)
- OSBPL1A (oxysterol binding protein like 1A)
- PHC2 (polyhomeotic homolog 2)
- MAPK7 (mitogen-activated protein kinase 7)
- SNX7 (sorting nexin 7)
- AGAP3 (ArfGAP with GTPase domain, ankyrin repeat and PH domain 3)
- OSER1 (oxidative stress responsive serine rich 1)
- AKR1C4 (aldo-keto reductase family 1 member C4)
- ATG9A (autophagy related 9A)
- CLN8 (CLN8 transmembrane ER and ERGIC protein)
- CARD19 (caspase recruitment domain family member 19)
- GOLGA7 (golgin A7)
- TMSB10 (thymosin beta 10)
- INPP5A (inositol polyphosphate-5-phosphatase A)
- HSDL2 (hydroxysteroid dehydrogenase like 2)
- PTMS (parathymosin)
- APMAP (adipocyte plasma membrane associated protein)
- ESYT2 (extended synaptotagmin 2)
- AGAP1 (ArfGAP with GTPase domain, ankyrin repeat and PH domain 1)
- TMEM51 (transmembrane protein 51)
- RAD9B (RAD9 checkpoint clamp component B)
- ITGAE (integrin subunit alpha E)
- RTKN (rhotekin)
- MOV10 (Mov10 RNA helicase)
- IL10RB (interleukin 10 receptor subunit beta)
- SKI (SKI proto-oncogene)
- TRIQK (triple QxxK/R motif containing)
- CNNM4 (cyclin and CBS domain divalent metal cation transport mediator 4)
- SLC39A10 (solute carrier family 39 member 10)
- MGST3 (microsomal glutathione S-transferase 3)
- NUPR1 (nuclear protein 1, transcriptional regulator)
- COL9A1 (collagen type IX alpha 1 chain)
- INF2 (inverted formin 2)
- RHEB (Ras homolog, mTORC1 binding)
- ETV2 (ETS variant transcription factor 2)
- ARF4 (ARF GTPase 4)
- TBC1D13 (TBC1 domain family member 13)
- DDHD2 (DDHD domain containing 2)
- MAP4K3 (mitogen-activated protein kinase kinase kinase kinase 3)
- CA5A (carbonic anhydrase 5A)
- UBC (ubiquitin C)
- PIMREG (PICALM interacting mitotic regulator)
- TSEN34 (tRNA splicing endonuclease subunit 34)
- CREBL2 (cAMP responsive element binding protein like 2)
- MARCHF5 (membrane associated ring-CH-type finger 5)
- LOC643072
- VPS37C (VPS37C subunit of ESCRT-I)
- ERLIN1 (ER lipid raft associated 1)
- TOR1B (torsin family 1 member B)
- ANXA2P1 (annexin A2 pseudogene 1)
- BTBD3 (BTB domain containing 3)
- BRF2 (BRF2 general transcription factor IIIB subunit)
- STOML1 (stomatin like 1)
- ANXA4 (annexin A4)
- DOCK7 (dedicator of cytokinesis 7)
- BMPR2 (bone morphogenetic protein receptor type 2)
- MED31 (mediator complex subunit 31)
- EHHADH (enoyl-CoA hydratase and 3-hydroxyacyl CoA dehydrogenase)
- LTC4S (leukotriene C4 synthase)
- COL23A1 (collagen type XXIII alpha 1 chain)
- FBXL5 (F-box and leucine rich repeat protein 5)
- ETFRF1 (electron transfer flavoprotein regulatory factor 1)
- FNDC3B (fibronectin type III domain containing 3B)
- ACSS2 (acyl-CoA synthetase short chain family member 2)
- ABHD4 (abhydrolase domain containing 4, N-acyl phospholipase B)
- NFE2L2 (NFE2 like bZIP transcription factor 2)
- GGCX (gamma-glutamyl carboxylase)
- ACOT11 (acyl-CoA thioesterase 11)
- TIMM22 (translocase of inner mitochondrial membrane 22)
- ZFYVE21 (zinc finger FYVE-type containing 21)
- FNIP2 (folliculin interacting protein 2)
- TPRG1L (tumor protein p63 regulated 1 like)
- KPNA4 (karyopherin subunit alpha 4)
- TP53BP2 (tumor protein p53 binding protein 2)
- RNF11 (ring finger protein 11)
- CD151 (CD151 molecule (Raph blood group))
- IFRD1 (interferon related developmental regulator 1)
- MANBAL (mannosidase beta like)
- KIF1B (kinesin family member 1B)
- AHCYL1 (adenosylhomocysteinase like 1)
- VPS37B (VPS37B subunit of ESCRT-I)
- CUEDC1 (CUE domain containing 1)
- CCDC92 (coiled-coil domain containing 92)
- GAB1 (GRB2 associated binding protein 1)
- CDKN1A (cyclin dependent kinase inhibitor 1A)
- NPC1L1 (NPC1 like intracellular cholesterol transporter 1)
- CCDC149 (coiled-coil domain containing 149)
- NRM (nurim)
- HIF1A (hypoxia inducible factor 1 subunit alpha)

Set: PFEIFFER
disease: diffuse large cell non-Hodgkins lymphoma (B lymphocyte primary) (Cell Line Ontology, CLO_0008423)
